Organism: Rattus norvegicus
Source: Alliance of Genome Resources disease annotations
Evidence codes: IEA electronic annotation

Associated genes (2):
- Gata3 (GATA binding protein 3): implicated via orthology, IEA based on gata3 (Dre)
- Tbce (tubulin folding cofactor E): implicated via orthology, IEA based on TBCE (Hsa), Tbce (Dme)

Disease: hypoparathyroidism-retardation-dysmorphism syndrome
A syndrome characterized by permanent parathyroid hormone (PTH) deficiency, hypocalcemia, hyperphosphatemia, facial anomalies, and psychomotor retardation that has material basis in homozygous or compound heterozygous mutation in the TBCE gene on chromosome 1q42.3.
Identifier: DOID:0060348
Synonyms: congenital hypoparathyroidism associated with dysmorphism, growth retardation, and developmental delay; HRDS; HRD syndrome; Hypoparathyroidism with short stature, mental retardation, and seizures; Sanjad-Sakati syndrome
Parent terms: is a autosomal recessive disease; is a intellectual disability; is a hypoparathyroidism; is a visual epilepsy; is a syndrome; is a osteochondrodysplasia; is a Growth Disorders; is a Multiple Abnormalities
